Organism: Homo sapiens
Source: ChEA3 tissue library, adipose
Content: genes co-expressed with the factor in samples of this tissue

Co-expressed genes (299):
TAOK1, POLR1HASP, KIF27, LRRC37BP1, NBPF1, RP11-295P9.13, RP11-755J8.1, CASP8AP2, ALG1L2, NKAPP1, RPL23AP18, GUCY2C, ANKRD18A, BMS1P1, SLC71A3P, RP11-381O7.3, CC2D2B, OR2A1, CLSTN2, SUGT1P3, BMS1P2, NUDT3, AC093642.5, PARGP1, OR2C3,
RP11-236F9.2, OR2A42, TUNAR, ADAM20P1, ZNF718, BP-2171C21.2, AC007875.2, ANKRD20A5P, SDHAP1, SUGT1, BMS1P22, DUXAP9, RRN3P2, RP11-506B6.7, CALCB, BP-2189O9.2, NFATC3, BMS1P17, ZNF839P1, RP11-574E24.3, AF011889.5, XX-CR54.1, PRSS51, GOLGA8M, RP3-449O17.1,
SERTAD4BP, SHISA6, KCNJ13, RP11-128B16.5, CD99P1, FAM91A1, RP11-119D9.4, BMS1P4, RP11-506K19.1, RP11-43F13.1, RP11-184J23.2, RP11-23J9.7, RP11-1023L17.1, RP4-533D7.3, KRT18P60, CPSF1P1, RPL23AP11, KRT18P7, AC129778.2, CCDC196, KIZ, CTTNBP2NL, CCDC175, ZNF839, RSU1P2,
GHRL, ZC3H12B, RP11-458D21.5, PDPK2P, CSPG4P11, SPAAR, CTD-2104P17.1, RP11-508N22.9, RP11-686G8.1, OR8T1P, RP11-403I13.4, CDH9, RP13-210D15.9, RP11-330M2.4, RPS10P14, RP11-848G14.2, PKD2L2, RP11-741G21.1, ZNF154, ENPP7P1, ASXL3, PTP4A1P6, TAF1, OR52H2P, RP11-113C12.4,
AP005242.1, RP11-848P1.9, ANKRD62P1, SEPTIN14P19, TAS2R12P, ZNF705EP, ATP6AP1L, OR52V1P, RP11-402G3.3, HMGN2P35, CLCA4, HMGN2P27, CFAP47, RPL23AP51, RP11-353N4.5, RP11-553K23.2, ACSM4, RP11-401E9.3, RP5-937E21.8, AC007283.4, MS4A15, AC016582.2, AC006116.20, MBL3P, CEP164P1,
RP11-885B4.2, DUXAP4, AGAP13P, LINC00674, PCBP2, SCAMP1, RP11-433C9.3, RPL23AP64, PDXDC2P, PFN1P4, RP11-403I13.9, SI, RP11-346M5.1, SPINK7, RAB28P5, ZC3H10, PPP1R2P2, SPDYE18, OR6F1, LGALS9DP, HSD3BP4, YTHDF3, SIGLEC11, GLUD1P2, RP13-33H18.1,
EEF1DP7, RP11-586K12.13, RP11-84A14.6, BRINP3, PARP4P3, OR51K1P, CTD-2285G11.1, LRRC7, R3HDM2, CTD-2313N18.7, RNASE7, ANKRD20A1, SLC39A12, TRGV1, RP11-119J18.1, ANTXRLP1, CTD-2207L17.1, ZNF267, NUS1P2, AC004381.8, SIGLEC22P, CREB1, SERPINA15P, LCT, XX-FW81066F1.2,
MGAM2, RP11-815J4.6, GPR79P, UGT2B17, CLVS2, ZNF525, DPPA2P4, TRIM26BP, ADAM21, BMS1P3, OR3A3, RP11-77K12.5, RP11-303G3.6, SYT16, MRPL35P3, CHRM1, SPDYE1, CAPN3, GRM5, AMD1P1, C3orf85, RP11-382B18.5, SLC17A6, CTNNA2, AC092835.2,
AC009120.3, CYP4A27P, RP11-213G2.1, CTC-295J13.3, ANOS2P, HAPSTR1, DEFB109A, UBE2L2, AC000095.12, ZNF550, ULK4P1, RP13-210D15.4, RP11-672F9.1, COX7BP2, INHCAP, R3HDML, CTD-2666L21.1, RP1-37E16.12, RP11-697N18.3, ROCK1, ZFP90, KCNJ4, ALPI, CKS1BP7, DUXAP8,
TRGV2, INSL6, RP11-402G3.5, VPS11, SERTM2, CYP4A26P, RPL23AP34, RP11-343C2.7, RPS21P4, RP11-15B24.3, RP11-6B6.3, RP11-369J21.13, CEACAM20, ENPP7P4, RP11-404P21.9, PPP1R2P1, NKX6-2, XXBAC-BPG181B23.6, CTXN2, RP11-157F24.1, ZNF705A, DEFB109B, RP11-248C1.3, RP1-172N19.1, ZCCHC12,
HSFY2, RAB40AL, CPLX3, RP11-574K11.31, ZP3RP, CLDN34, CR848007.2, KCNJ10, HCG22, GRIFIN, LILRA4, TRIM31, ACKR5, RP11-123K3.4, UHRF2P1, GLUD1P6, CALML3, CCDC150P1, FAM25A, OR14A2, RPL7P42, FAM91A3P, CA7, PFN1P3, RP11-392E22.5,
RP11-166N6.3, HNRNPU, PTEN, PPP1R2, HNRNPA1P7, FAM3D, CTXND1, TRPC5OS, EVX1, TPTE2P5, RP3-465N24.5, RP11-157L3.6, PZP2P, CSPG4P10, RP11-403P17.5, CTD-2547E10.6, AC073135.8, CICP6, RFPL1, RP11-613H2.1, ARSLP1, PGBD4P3, ENPP7P3, RP11-481L19.3

Transcription factor: ZNF727 (zinc finger protein 727)
